Disease: pure hair and nail ectodermal dysplasia
Species: Homo sapiens
Database: GenCC gene-disease validity submissions
Identifier: MONDO:0019071

Genes (3):
- KRT74 (keratin 74): supportive (autosomal dominant, Orphanet) PMID:24714551
- KRT85 (keratin 85): supportive (autosomal dominant, Orphanet) PMID:16525032
- HOXC13 (homeobox C13): supportive (autosomal dominant, Orphanet) PMID:23063621
